Organism: Homo sapiens
Source: Alliance of Genome Resources disease annotations
Evidence codes: IAGP association of genotype and phenotype

Associated genes (1):
- BICRA (BRD4 interacting chromatin remodeling complex associated protein): implicated, IAGP

Disease: Coffin-Siris syndrome 12
A Coffin-Siris syndrome characterized by global developmental delay with variably impaired intellectual development, speech and language delay, and behavioral abnormalities, such as autism or hyperactivity that has material basis in heterozygous mutation in the BICRA gene on chromosome 19q13.33.
Identifier: DOID:0112370
Synonyms: BICRA-RELATED CONDITION; CSS12
Parent terms: is a Coffin-Siris syndrome
